Gene set: developmental process (part 2 of 2)
Species: Homo sapiens
Database: Harmonizome dataset GO Biological Process Annotations 2015
Description: A biological process whose specific outcome is the progression of an integrated living unit: an anatomical structure (which may be a subcellular structure, cell, tissue, or organ), or organism over time from an initial condition to a later condition. (Gene Ontology, GO_0032502)
Link: http://amigo.geneontology.org/amigo/term/GO:0032502
Set type: biological process

Genes, continued:
EPAS1, NOX5, FZD3, PRDM14, MOSPD3, SNAPIN, FOXE1, SLC25A27, UGCG, FASN, NRG4, CABP4, SPESP1, ETV4, SAT1, DMBX1, IFT54, FOXP2, RGS2, ARHGEF26, CPS1, SP3, LCE6A, FGD1, DTNBP1,
SPTB, ZBTB7B, KRAS, APLP2, TSNAX, RAI1, FGF14, PDCD4, NECTIN2, REN, DPPA5, LENEP, HERC4, CHRM1, RUNX1, WNT3A, MEN1, IL31RA, FAS, AQP3, NAB1, IMMP2L, EIF2S2, PTGER4, B3GNT5,
AIMP1, ARHGAP24, NOX1, CHI3L1, FFAR2, HOXA2, CLP1, DUSP5, TGM1, CDH13, SENP2, SPHK1, GPAT4, SIX3, HOXC5, METRN, FLNA, DMP1, DIXDC1, BAK1, GHRHR, ITGB3, NEB, MFRP, POLM,
LTB, GAMT, SEC16A, CCBE1, RCN1, COL12A1, SPAG16, MGP, SSH1, HOXA3, GRID2, ADD1, MAOB, DRG1, RPS6KA2, EP300, HTR5A, MOG, TMEM237, MALT1, LMOD2, ATOH8, RNASEH2B, TPH1, RYBP,
SMC6, ZNF516, GNA12, SEMA4A, CAV2, TFDP1, JUN, DRGX, IFNA17, ZNF141, AICDA, CXCL10, NOS3, ZDHHC15, ETV2, SKI, COL4A1, TACC3, LCK, ANGPTL8, HLX, HECA, LRP6, PIP4K2A, LCLAT1,
VEGFB, DNPH1, MED12, DRD4, HERC6, PITPNB, PBRM1, ZNF521, FOXN1, LIG1, TBR1, SEMA7A, MSX2, TCEA1, EIF4H, NTF4, OSBPL8, FOXG1, HOXB13, RESP18, PAQR8, CABLES1, COL4A3, DPYSL5, BMPR2,
BCL6, FGF6, RAB29, TNK1, AR, PPP2R3C, WDPCP, HDAC9, CACTIN, SEMA4G, LGR5, TBCC, ITGA6, BIRC6, IKZF1, ZBTB16, TMED10, SHH, MNT, RAB3GAP1, GJB3, GART, GABPA, TAGLN3, MEIG1,
NKX6-2, RB1, NEXMIF, PLD6, SOX9, SLC8A1, FZD4, CNR1, CACNB4, FOXC2, PRPH2, KCNQ2, CCDC182, PSMB10, MATN2, SNX1, RBPJ, TRPM1, NPAP1, PCDHA6, DPPA4, CDH22, ABCB6, ERVW-1, EMX2,
FUZ, SMOC1, ONECUT3, DRD1, PARD3, GALR2, PCDHA3, MAPK8IP2, CCNK, IFT20, IDH1, MST1R, SRCIN1, JRKL, IFT122, MDK, KLK5, RSPH9, ACVR2A, CASP3, GDF9, SHARPIN, UPK3A, DEDD, IFT56,
APBA1, DLX1, GDF11, FEZ2, STK3, EPHA1, SHROOM1, TANC2, FOXD1, FGF8, AGPAT2, WDR35, TXK, DHCR24, SLC12A2, HSPA2, ELP3, KLF5, FZD10, HOXC9, COL27A1, BLOC1S3, LTBR, ACRV1, NTNG2,
ITGA2, NME8, DPF1, SFRP2, SSC5D, KCNJ1, PSD, BTG2, APLP1, MTERF4, RORA, ADRA1D, GAK, CHRNA3, MBNL3, C2CD3, FOXJ3, PLEKHA1, JAGN1, PRKCD, TSPY8, SAP30, HYDIN, GH1, VEGFA,
TBX6, TNFSF11, EPHA2, DNASE2, ARSA, SPATA2, C1GALT1, ARHGEF15, PCDHA5, RRM1, RORC, NRSN1, PADI4, CRHR1, TBCB, DTYMK, NR5A1, KLHL17, ZAP70, DLX3, DYNC2LI1, ARID5A, CLEC5A, FGF1, ETV3L,
MELK, STAT3, MMP14, PLPPR4, CLCF1, POLE, DDR2, POFUT1, TNRC6C, ZNF74, PTCD2, ERH, EDA2R, GNA13, CCN1, FOXO3, GRSF1, MFSD2A, BORCS8, LECT2, PPIB, LMO4, TIGAR, DHRS9, SMAD5,
FNDC3A, GAP43, ADCYAP1R1, ANG, WNT8A, RBMY1B, LIG4, POU2F1, ADAM8, HMG20B, MKX, SLC12A1, PCDHA11, EOMES, NCF2, HNRNPU, TMTC3, OVOL2, MAP6D1, SIX4, ADAM9, BMPER, TCAP, SCN5A, FLT1,
ADGRA2, CATSPERB, VAMP3, AQP1, CTTNBP2, NKX6-3, CDX2, IFT80, ZPBP, E2F7, PSMB8, COL11A1, CDK5R1, XRCC2, CTSH, ROPN1L, FAT1, NPAS2, MAP2K5, SPMIP6, CGN, LPCAT1, KRTAP4-3, CPM, PAX8,
RHAG, POU5F1, TLL2, CREG1, HOXA4, CXCL1, NAMPT, DKK2, LHX1, BBS7, CTNNA2, ASH2L, EIF2B2, KDM6B, PCSK9, YBX3, OTOP1, EGFL7, PALM, ACP5, UCHL5, MAPK8IP3, IL1RAPL2, DCAF7, PSD3,
BBIP1, LRP2, GPR65, ATP2A2, TJP1, CEP83, RET, TMEM216, ROCK2, SSPOP, LMOD3, DISP1, DACT2, EGR2, PLAC8, TXNDC2, MEGF8, GHRH, IFNB1, CNOT3, SHISA3, TGFBR2, HOXC12, OPA3, S1PR1,
APOA1, OSR2, ENC1, CHD7, HOXD8, TRIM71, AARS1, ATXN1, SLC7A11, UBP1, ERMARD, COX17, HDAC4, TBATA, TNK2, KEAP1, HACD1, HIRA, GALNT11, SYNE1, IRS2, TIE1, GNPNAT1, MICAL2, MED21,
PLA2G3, TP53, SPATA31D1, CASQ1, COL10A1, TIMM8A, MCF2, HEXB, STAT5A, VAX2, CRKL, TLR2, AMIGO3, PABPC1L, IFT74, TAF4, S100B, SPRR2A, BGLAP, LOC102724334, ACSL3, ADAD1, BARX2, FANCG, TAF7L,
NOTCH3, PTPN2, XAB2, DNAAF19, IFT52, MB, RSPH4A, TTBK1, PHOX2B, HAPLN3, KIF24, SAMD9L, CUX1, MAFK, APOB, TNNT2, IFT70A, SCEL, SND1, SIPA1L3, POPDC1, FXN, AMOT, NPFF, BHLHA9,
LAMA3, RIPPLY3, TBX1, PTPRG, NMT1, TLX1, ADRB2, BCL11A, FGFR3, SOCS7, CUL4A, PLXNB1, ACVR1B, HOXB6, PCDH9, SYVN1, SLC39A13, ZMYM4, DMRT1, HEMGN, MSN, FERMT3, HRNR, CAPN2, CAVIN4,
FERD3L, FARP2, TCHH, PPP2R1B, FZD6, SEMA5B, DOCK7, PAQR7, IGSF8, POLR2I, SDCBP2, USP7, DUOX1, SF1, ITGB1BP2, IRX1, SCFD1, CCR7, ETV5, NKX2-4, ERF, POTEE, SP2, SFXN1, GSK3A,
RPS4X, SPIB, OCA2, HDAC11, SPDYA, PECAM1, VIPAS39, ULK2, CLN8, PRKG1, UPK2, PRKCZ, CRYGD, SLC4A10, IL21, EID2B, IRF6, FIGLA, LRCH4, DPCD, PTGS2, POLR2C, RBP4, ASPRV1, OSGIN1,
PTPN23, GABRB3, ELF1, EPOR, CTHRC1, CYB5R4, GJA5, GP1BA, ROMO1, WNT2B, SIX6, MPIG6B, PTCHD3, BMPR1A, DGKG, PHGDH, CSNK2B, DYRK1A, ZSCAN10, TLE3, OSBPL11, CCM2L, PRM1, KAT6A, MATN1,
FOXP1, APBA2, MED14, TSKU, SHISA2, COL6A1, SMAD7, HSD17B4, RTKN2, HGF, GNA11, MMP13, NECTIN1, SNX10, KNDC1, RNASE10, BNIP3, PRCP, RTN4RL2, CRISPLD1, HEG1, TCF23, TBX19, S100A6, PRMT7,
AMHR2, RIPPLY2, HEY2, TMEM119, FKBP4, NCOR1, MEX3C, CANX, TAL1, PTPN22, DVL2, FAM120B, ANKRD2, RAB18, PRKACB, CHD8, PHLDA2, GJB1, DPPA2, DOCK1, IMPDH2, SOBP, SPOCK1, LMTK1, HPS6,
MFN2, HNF4A, TDRD12, MFNG, HDAC2, CUL3, CRX, GPI, DMRTA2, SOX5, ATP5PB, RCOR1, DGCR2, IL7, HMGB2, PPP2CA, CLIP3, KCTD15, CHRNB1, SERPINI1, KRTAP5-9, NRARP, ACO1, KRT35, FGF9,
SRRM4, CFL1, CCL3, TAFAZZIN, BAG6, TAF8, SLC22A16, PPP4R2, SIX1, GPCPD1, CHAC1, SMAD2, HSF1, TEAD4, MYF6, JAG1, TGFB1, KMT2A, MDGA1, CATSPER2, CHUK, CDK5RAP3, LINC01587, NPY, NOS1,
GRN, OCRL, DYM, RASGRP1, NPY1R, PODXL, GMCL1, SRD5A1, SOX21, NUMBL, NRBP2, PAF1, MMP25, RFLNB, KLK8, ACVR1, CDKN2B, CNTNAP1, IFT140, GDA, ESM1, PITX2, PICK1, TNFRSF17, INSL4,
KIF17, SRGAP2, DMRTB1, SERPINA7, CYP26C1, DCLK1, DUSP3, BSCL2, FABP5, ATXN3, ZMIZ1, PPP1R9B, BMX, PPARGC1A, FOS, AFF4, KLHL1, PAX4, NCOA1, RBM11, F2R, CD248, RAB33B, TPM1, SNPH,
SUFU, FLCN, MAPK7, PKP2, CIAO3, PSMC2, MIA3, SPRR2E, SULF1, FOXA1, ATF3, PTPRR, SMTN, PAX2, C14orf39, APOD, ESRRA, GNAT2, LRP4, FXR1, IRX2, TDRKH, SCMH1, GPLD1, ANXA4,
WASF2, WNK1, ARF6, CYLC2, RILPL1, SMAD4, CLU, PRR15, ARVCF, AKT2, BNC2, NEK2, HOPX, MNX1, HTRA1, TIPARP, KRT27, NCKAP1, AGR2, INSM1, LOC100996750, IFT88, BAX, CD44, SOX11,
GPD2, EFNB1, IFITM5, SPHK2, HCN1, TNFRSF12A, RAMP2, ARL11, UCHL1, REG3A, DCDC2, NKX2-1, MTF2, BBS2, TPO, ADCYAP1, EXT2, TACR3, MSI1, CHURC1, DLG2, PPL, SEZ6, IBSP, PLCG2,
GPC2, PPP2R3A, PID1, ADA, STAB2, SPATA16, FGF3, NCOA6, TRIM45, SOAT2, MAN2A1, LCE5A, NLE1, ACTR2, LMBR1, SGCZ, ENAH, ACVR2B, CNNM4, SMO, STK11, PRDM16, GDF6, ACTB, NOTCH4,
NAPA, CHST11, ERMN, PURA, DAZ2, DUSP10, IFT25, NPY5R, IAPP, MPV17, TDRD9, S1PR3, SIRT3, DNER, CYP24A1, LY6E, PRDM13, HAPLN4, MYRF, SCX, PERP, RAP2C, TCP11, FAM3C, HSPA5,
DUSP4, CAND1, POU3F4, ACP2, SERPING1, MYADM, KLHL3, IFT57, VIL1, NR2F2, SPAG6, EIF2B1, ZIC5, CNTN3, ALDH1A2, NR4A2, FIS1, MYF5, LRIG3, FOXK2, BBS5, NEUROG3, LAMC2, PRELID1, EVX1,
EGFL8, EPB41L5, CCNA2, BSPH1, ZFPM2, CSF2, NIPBL, CHST8, DKK1, AURKB, RAB17, IFNA16, TBPL1, BCAR3, IL10, NDEL1, BRSK2, NCKAP1L, TRAPPC9, SIAH1, MYL6B, TMEM17, OLIG2, JAK2, LGALS8,
TCL1A, EPB42, ZFP57, ACVR1C, UGDH, PPP2R5D, ASNS, DMRT3, MYBBP1A, MEGF10, SEMA3E, TSPY4, TPM4, IRF8, PHF2, NOTCH2, OMG, GRIK1, TSHZ2, BLOC1S6, EID1, SOX2, CCNO, POLR2F, ZFPM1,
PTK7, PER2, EDN3, ZNF260, RIPPLY1, PDX1, MDFI, EIF4A1, ZNF513, MFGE8, ZFP36L1, CSK, SETDB2, IL11RA, CNOT9, MAP3K7, IFT70B, CRYGS, MAPK1, KRT6B, ASS1, PDE3A, ITGAX, NPHP3, NSD1,
GRIN2A, EPCAM, EIF4E, GLG1, CYS1, BATF3, TBX15, IGF2BP3, NCOA3, SP8, GPC3, RAG2, HOXB7, STOX2, SBNO2, LCE1F, IFNA21, SPRR2G, NEO1, FABP9, LMNA, EHF, EPOP, GIMAP1, ITGB2,
SEPTIN7, MYO16, LHCGR, GRHL3, STK36, ALOX15, POU4F3, WARS2, CNTNAP2, POLR2B, APOL2, RHOXF1, ALYREF, SOX15, S100A1, CACNA1F, HPSE, KMT2B, DSCAM, FN3K, NPRL3, FGF4, NDUFS4, STRA8, ATP5PF,
ZNF256, ADRB1, MEST, AMH, ADA2, INS, ARCN1, HLF, NPM2, PROX1, HOXA11, SHBG, KIF2A, EPHA4, SERPINF1, DAD1, CYFIP1, SOX4, MAST2, NR2E1, ZNF160, SALL1, WNT8B, MKNK2, ERCC1,
TERF2, PDPK1, JPT1, LAMC3, RHOA, THSD7A, MATK, FOXM1, MTURN, DHRS2, AIMP2, SPATA31D4, MEF2D, TRIM13, PCM1, MYB, SOX7, GADD45B, AQP5, TYK2, HES3, CASZ1, LILRB1, NPM1, SPNS2,
DRP2, PLEK, IGF2, RND1, RPS6, PAQR5, NQO1, SQSTM1, MYH10, TNC, CHRM2, TPRA1, PLET1, TP63, CEP41, UBR3, PDLIM7, TMEM41B, CDKN1B, SLC2A4, CCL2, ARHGAP26, INHBE, ODF4, PPARA,
ERCC3, AMBN, MYH11, NODAL, PPARD, TSHR, GRIN2B, CELA1, COL14A1, SKIL, HOXB5, SYP, CCND1, PPP1R13L, XRCC5, SMARCE1, LCE1C, MAPKAPK2, CRIM1, NAGLU, OLFM3, XK, BCR, CXCL12, CREB1,
CHERP, ZNF22, EGFL6, PROK2, ARHGAP12, IFI16, CDK6, ZSWIM6, RTCB, RIC8A, UTP14C, ROBO1, IGFBP2, FHOD3, ERG, SEMA3C, AARD, PYGO1, APEX1, CAPN3, VHL, S100A7, SUV39H2, ASPM, DIAPH2,
PTN, EGR1, NAB2, GLUD1, EDNRA, ACSL6, TNNC1, SEMA5A, ELK4, NR2F6, BANP, SCN8A, PDGFC, TREM2, ATP7A, COL11A2, TMEM231, ECE1, SLC11A2, SLC26A6, CELSR2, MBOAT7, EDARADD, BRCA2, PRPS1,
OCSTAMP, PDE3B, VGF, PRAME, FOXP4, TULP1, PRPS2, FOXR2, PAX9, PDCD1, TGM3, IFT46, FASLG, RBM4, SULF2, RNLS, RAB8A, PLXNA3, LSM14A, SCN2B, EMX1, RSPH1, CLMP, VKORC1, CERT1,
THY1, PTP4A1, CFLAR, OSTN, GCK, LNPK, THRB, STS, FZD5, EDN2, ALOX12, PNPLA7, SMARCC1, HSD11B1, PLXDC1, RTN4RL1, OSR1, MPPED2, FANCF, MYL6, LMX1B, KRT2, SALL2, DAG1, MYOZ1,
TEK, MYH3, BTBD7, DLX6, HTATIP2, GLO1, CLIC4, ITGA4, RNF103, KL, DPF3, MECP2, ABL2, MXRA8, DDX4, DBP, EPGN, RNF111, SELENOP, ZNF541, ANGPTL2, NEK8, STC1, KITLG, CTSB,
FSCN3, ENG, IL17F, TMEM143, FAM161A, EVPL, SOD2, BEX3, PROP1, USH2A, AVIL, ARC, MMP16, ASB2, FKTN, PBXIP1, ZIC1, IKZF3, PIK3R1, STMN3, LPIN1, EIF4E2, SCML2, OPA1, SLC25A38,
TNF, INPP5K, PRKACA, IRF4, SGCG, PIWIL3, PPP3CA, ITFG2, DNAJC13, WDR19, DCN, ZNF358, TENM1, LMOD1, NEDD4, MAPK14, MSGN1, C1QB, SMARCA1, HMGN1, SEMA4C, LAMB1, BBOF1, LAMB3, ZNF431,
KLF4, IQCB1, EPB41L3, CENPI, ALDH9A1, LCE3E, INHBA, CLTCL1, TMOD4, FKBP1A, DRAXIN, F2RL1, CCNB1, SLC6A4, BBS1, ATP2C1, METTL3, MEOX2, LTF, TG, GRK1, LITAF, WEE1, SP5, KLK4,
GYS1, MYO15A, RAP2A, GBA2, BTK, ETV3, SLC24A4, MORC3, ITGA8, YBX1, KNL1, FGFR2, CER1, PRDM12, STAG2, ANLN, CHD2, BCAP29, GNAS, RTN4R, BHLHE22, EGR3, PTPRM, SLITRK3, NHS,
ITGA7, GSX1, PEG3, PBX2, LIN7A, UBE3A, CACNA1S, NDRG3, PIK3CD, NDUFV2, RAPGEF6, CDKN2C, PGM3, YIPF6, ESCO2, LRIG1, PCSK6, MAN1A2, LRRC8A, CALR, CASP2, RGS9, SPG7, ADAP2, TBC1D20,
FZR1, BZW2, ABHD5, PITX1, HOXD11, JPH1, YY1, TTPA, WNT3, DBI, PCDHAC2, CALCA, ZNF430, UGT8, SPATA31C2, MET, SCN3B, TLL1, PHC3, COL15A1, ITGB8, GDF10, PROX2, RP2, MESP2,
HNMT, ITGB5, STK4, PTK6, VPS13A, NDE1, VTN, EMD, CD28, HCK, MAL, TTLL1, FGF23, ASCL1, AQP2, NYAP1, ZNF281, BYSL, PIKFYVE, CHURC1-FNTB, MINPP1, SLC46A2, CDK1, IRAK1, PCDHA8,
ID1, DDX41, CDH3, BCL2L11, HOXB2, SOX3, PYGO2, PRKD2, MAP2K1, TIMP1, RAB1B, HPN, GPSM2, THBS3, DZIP1L, SHOX2, ADORA2A, ZBTB18, SEC24D, DDX1, PAX3, NRP1, JUP, RAPGEFL1, SFRP5,
TIMP4, ISL2, SMARCD1, PLCE1, PRKCI, NKD1, MAPK11, MEIS2, BHLHA15, S100A4, WDR62, CCDC47, CTF1, PSME4, JUNB, AK7, PCDHB11, ARID5B, LSR, ALOXE3, BASP1, CDK5, DACH2, CALCRL, FEZF2,
ARTN, RDX, DAZ1, ADIRF, TSNAXIP1, SLC34A1, NR0B2, GJB6, DGAT2, NINJ1, AXIN1, BMP10, MICALL2, C6orf58, TCTN1, RRAS2, PAK1, PAXIP1, KRT85, PPT1, TRAF4, APCDD1, THOC5, PHF3, LRRK1,
IGF1, PIM1, ZNF875, ANXA1, RS1, ENPP1, UNC5D, TAB1, INSL6, SERPINB12, HOXD13, SHOX, POLR2G, FAM20C, SEMA4F, SOCS3, KLF7, TGFB3, HOXA1, MACROH2A2, OGG1, PDE6B, SOCS1, PRKACG, SLC34A2,
ITM2C, ATR, RAB3A, EPHB1, FBXL15, JUND, ARHGAP22, PRDM6, MITF, IFNA14, ITPR1, RBMX, MACO1, EIF2B3, DMRTC2, SFRP4, SLC9A4, FLNB, CHRDL1, NPHS1, UNC5C, RASA1, FRS2, ALX3, RRAS,
DMD, AKT1, PDE2A, RBP2, CAMK2D, ODF1, LONP1, HOXC10, ELF5, SYK, DKK4, OTC, CC2D2A, DLL3, MYC, RPS6KA6, ACKR3, IRS1, PATZ1, CAMK2G, SOX8, FUT7, LOXL2, RAB27A, TFAP2A,
ADNP2, ASGR2, PALB2, MMP2, PCDHA4, FHL2, CYP26B1, RP1, ALDH3A1, VANGL2, TRAF6, KRT71, TTLL3, CYP1A2, TSHB, CTSC, TSPO, SH3GL3, CITED1, NDP, TAF4B, CD3D, POFUT3, HIF1A, GATA5,
INPP5B, AXL, WDR47, ATG7, ZNF830, PKD2, SPDEF, RTN4, MAK, AACS, SPRR1A, MRTFB, GTF2IRD1, LHX8, FBXO40, SIM2, BARHL2, DLX2, SLC2A2, TUT4, LRRC17, PITPNM1, POU6F1, NDUFS3, ZHX3,
MEOX1, DZIP1, TLR3, MYEF2, MCPH1, COL4A4, PCNT, TACC1, CCDC14, REC8, FST, COL6A3, ATXN1L, PEX11A, MGMT, SPRR2D, PRELP, DACT1, MEA1, CAV3, SEPTIN2, GCNT4, MMP9, ESX1, GIPR,
RIPK3, RARA, CATSPER1, PTER, MME, COMP, FREM1, STYK1, CTNS, OGA, SNTG2, LY6H, BCL2, PHC2, SHC1, ALOX15B, NDST1, ENDOG, TCF15, MEF2A, CD109, MID1, KRT9, LMO2, RAP1B,
HNF1B, PRRX2, CA2, DDIT3, HEY1, SRSF1, NFATC3, VCL, ETV1, BFSP1, FGFRL1, MIB1, PCDHB4, POU3F2, NTRK2, SRPK2, PITX3, GFI1, VSIG1, SMC1A, DNM1L, DAB2, MEGF11, KRT15, PIGT,
APOE, FLG, FAT3, CEP290, SERPINB5, FOXI1, DHRS3, VSX1, NPR2, SDHA, UQCRQ, TNFRSF11B, LCP1, ARL4A, SPRR4, PFKFB1, MSI2, BIN3, HDAC5, PIWIL1, PCDHB3, RTF1, TNP1, KLHL10, RNF38,
ELF3, IDUA, TACC2, VAV3, PTCH2, SP9, RD3, RPGRIP1, KRTAP4-9, NYAP2, HOXD4, GABRB2, NRCAM, MKS1, UTP3, SPRED2, BMP2, MMP15, GABRA4, DYNLT1, JAM3, EDNRB, RRN3, SEC24B, CCL11,
HDAC10, SORT1, IGF2R, SNRK, STON2, SPATA31A7, WARS1, SPATA19, NUP133, PLEKHA5, HNRNPAB, ROM1, CALML5, TESC, PXN, MLF1, PGK1, NKX3-1, GSK3B, PAEP, YAP1, HUWE1, RUNX2, RHCG, LHX5,
PLXNA2, MAFG, COX7B, TNFRSF13B, ASCL2, HOXA9, CEP20, BTBD3, HES6, LIMS1, LUM, EPHB4, MYO3A, VENTX, AMIGO1, ACADVL, CFAP221, ELAVL1, SUPV3L1, SFTPB, CELF1, NLRP5, OTP, PMP22, NDRG2,
RHO, POGK, OFD1, OLIG3, VIM, KLF2, CDKN1C, PTS, SLC5A1, FOSL1, UCP2, NHEJ1, CRYBA1, CHAT, BMP6, NAT8B, SOX6, MARK4, GPNMB, RPS19, BHLHE41, DLD, CD8A, TNFRSF11A, SGCB,
SLC25A25, AHSG, ADCY1, WNT10A, RMDN3, ATP5F1A, RAPGEF3, RPGR, RC3H1, CPB2, NEUROD6, TMOD1, WNT7A, OXTR, VCX3A, SLC18A2, FGF13, ALKBH1, WIPF3, NOC3L, OPHN1, IL17C, TPGS1, ANKRD7, GSS,
ERO1A, CYP17A1, GAB2, GNGT1, GDF3, DVL3, NPTX1, TYMP, ZNF750, BMP5, ADAM18, GPR161, IL2, GZF1, ZFR, FREM2, PCDH12, PIK3CA, STRADB, BLNK, KDM6A, CD24, PARD6B, IFT172, MYORG,
GFI1B, CHRD, SZT2, MIXL1, PROM1, PHC1, PLA2R1, ARSB, MFF, HIKESHI, IL1A, TSC1, SEMA3F, ATP5IF1, FMN2, C6, HCN4, AKR1C1, CACYBP, SPARC, HSPE1, ATP5F1B, IGFBP3, POU3F1, IFNA4,
DDIT4, TDRD1, CABYR, TMEM88, LDB1, GDF1, NECTIN3, ITM2B, PRTG, GHSR, FIG4, DPYSL2, WWP1, SEMA6D, HPGD, EFNA5, PCDHB12, IFRD1, MOBP, HOOK1, BOC, ASIC2, ZFP42, RBM15, CITED2,
AQP6, EYS, MYH14, BMP15, WNT9A, HAPLN2, AGTR2, CENPF, ACTA2, GPX1, PTPN3, RSAD2, CHODL, PTPRO, KRTAP4-8, RHBDD3, PTPRU, ERBB2, LEFTY2, KRTAP4-5, CELSR1, NOG, INVS, GREM1, ZSCAN2,
ZNF488, TRABD2A, ADAM22, TXNDC8, TEC, COL18A1, SEMA6B, DYNLL1, CNTN1, ADRA2B, RRS1, MTOR, TIRAP, AFF3, ARRB2, SLC32A1, SOX12, OSTM1, OLFML3, GBX1, NOBOX, NUMB, ITGB4, PLCB1, SLC26A8,
MGST1, DSPP, EYA3, DDX21, MEF2C, ENPEP, NUDC, IFT81, CBX2, HHAT, AMBRA1, NOX3, SGCE, CRMP1, TBX18, CDK20, PNPT1, LLGL1, MMP19, CELF4, SPATA9, ARFRP1, COL7A1, IARS1, PPP1CA,
PGF, LYVE1, KIF14, MCIDAS, SAXO6, LMX1A, BST1, PIWIL2, YBX2, FHL3, RAB23, LOXL1, ZNF268, FGL1, WNT10B, GSTP1, CFAP46, PPDPFL, PSMD11, DNAAF1, MYLIP, B2M, RYR1, EEF2, CFAP20,
LAMB2, CSF1R, SOSTDC1, GABRA5, ITK, NUCLEOLIN, HMGA1, FOXL2, MCL1, RECK, CHRNA1, RASSF2, TBX21, OXCT1, AAMP, FOXD4L4, B9D1, BPNT2, SLC9A6, SYF2, GATA6, WNT9B, EPN1, WDR7, DLX4,
LHB, APP, FRAS1, DNASE1L3, MSX1, ANXA13, ASF1B, MLXIPL, IGFBP7, CCNB1IP1, PDGFD, CD164, CHMP4C, UBD, INHA, DICER1, SERPINE1, RAPGEF1, FGF2, RBM20, PLCG1, PCDHB15, SDC4, DTX1, DKK3,
RAPH1, NREP, SIM1, CLTC, CRABP1, MED7, TDRD5, PDGFA, SLC30A1, LBX1, SIN3A, MTM1, CASP9, NEUROG2, AKAP9, LARGE1, ALG5, ICMT, CMA1, ACTL6A, SPATA31C1, KLK14, TOLLIP, METRNL, GLRX2,
INHBB, DLL1, CXADR, KRT5, INPPL1, RSPO2, FZD7, ACSBG1, IPMK, TSSK1B, P2RX2, GNPAT, FNIP1, TXNIP, EDAR, MACF1, CRB2, H1-7, IL18, RAPGEF5, TCF7L2, MYO5A, SYNGR3, CLPTM1, AMIGO2,
PHACTR4, SRC, FABP4, LGI1, ZBTB17, WLS, ZNF703, DCAF1, POLDIP2, NUP62, SRF, KAZALD1, P2RY1, VPS33A, KRT32, TUB, OSM, KRT33B, ARIH2, HOXC8, FA2H, FRAT2, HOXC13, CERS3, L1CAM,
SBDS, FOXI2, CA4, PTH, COMT, PSPN, FOXD4L3, BTD, DAND5, GRXCR1, BTRC, AMN, NNMT, FBXO9, PTPN14, CRYBB2, SRY, SALL3, TNFSF9, ACTA1, CTBP1, SRPK3, AGT, PPP1R17, CACNA1A,
COL5A3, MAPK12, NANOG, MSLN, TWIST2, NRGN, EBF2, ATOH1, CTTN, OOEP, NEFH, ATG5, ZFP36L2, PPARG, L3MBTL3, TAB2, SPRR1B, FLNC, MYBPC3, TUSC2, TLE5, DYRK3, JAG2, NTRK3, SMC3,
TXNRD3, REST, MINK1, KIDINS220, NRF1, SUV39H1, FOXB1, HDAC7, RBM24, AGFG1, EVC, GCNT1, MYH6, DGKD, SP1, ARL6, EBF4
